Organism: Homo sapiens
Source: ChEA3, ReMap ChIP-seq library
Content: genes near the strongest ChIP-seq peaks of the factor, merged over experiments

Putative targets (707):
TMBIM4, USP3, ENPP3, MED23, HNRNPF, TMEM123, RNU4-18P, SNORD3J, IRAK3, RPS7, BBS4, SMIM15, C8orf76, MTFR2, NFKB2, TSSC4, VPS25, NOC3L, PYROXD2, PCLAF, SNHG17, SNRPB2, RPS19, PPP2R1A, RBSN,
C5orf34, SLC25A14, CISD1, SACM1L, GARS1, HIGD2B, SLX4IP, SLC7A7, CYP2E1, TIMM10, AP3B1, IKBKB, MTPN, LUC7L, ZNF335, RPL29, HIF1A-AS2, MRPL52, PGBD4, MTMR9, NUDT5, MINCR, DNLZ, TAF2, CCDC77,
FBXO34, TTC14, HIKESHI, DPAGT1, WDR55, FIBP, ZNF668, TRIP4, GJC1, TRIP10, RPL36A-HNRNPH2, INTS4, ZNF646, MYL12B, PIGT, IL5, RABEPK, EIF1AD, LIMD1-AS1, PTK2B, INO80C, MKRN3, SLC33A1, FBXW7, GSTCD,
BMS1, CNBD2, GTF3C4, RNF146, KIF3B, LSG1, E2F6, SUDS3, AQR, COX5B, VTCN1, YAP1, GIN1, ZNF570, EMC7, PPIP5K2, IPO8, CPEB3, EPN3, MIR4453HG, ELK3, YTHDF3-DT, CEP57, CRTC2, LMAN2,
CHCHD2, RPL36A, PTPN6, NCBP2, KDM5A, MTRF1L, YWHAB, FFAR4, SGK3, BANF1, BTK, SMG7, CDIN1, ZNF791, NCBP2AS2, CCNT1, MARCHF5, C8orf44, NSA2, CHCHD5, TRAPPC6B, RBM34, INTS13, GFM2, SMG7-AS1,
CDC123, ECT2, SVIP, TRIM35, YTHDF3, VCPIP1, ADAM10, LINC01962, NAA35, FGFR1OP2, PPP2R3C, MIR4453, SMARCD2, MEF2A, TOB1, DELE1, AXDND1, SVOP, LINC00449, SEC24C, TSEN54, DNPEP, GHR, GPR108, TSTD3P,
ARHGAP19-SLIT1, SMIM15-AS1, UBC, PRORP, CCDC90B, ARHGAP19, DDX31, LMX1B, NFKB1, FAM76B, LINC02489, ELOVL6, HSPA8, ARFGEF3, USP45, DDX23, RHOH, TOR1AIP1, NPAS4, TRAPPC9, MIR4692, CASKIN2, STX3, RAD50, SDCBP,
C11orf52, TBPL1, TOB1-AS1, TEAD4, CDK6, MKKS, IPMK, TRIM8, PRSS27, MIR6791, SNORA71D, RC3H1, CCDC85B, ZNF569, DUSP5, LINC01232, USP30, MIR5188, ZNF341, RNU6-929P, RN7SL605P, RNU7-1, NCBP2-AS1, MEF2D, TRIM55,
TM9SF2, MAML3, SPINK4, SNORD14C, C12orf57, FBXO32, MIR4508, TAOK3, LINC00029, RNU11-6P, SNORD14D, MIR6737, CREB3L1, ZMYM4, RNU6-1315P, MKRN3-AS1, LINC02099, STMN3, FER1L5, KANSL3, LINC00589, RTEL1, SNORD14E, LINC01056, PHF8,
CRYAB, PNN, TOR1AIP2, SCAND1, RAD9A, FAM234A, VESTAR, TC2N, ADGRF1, USP44, SNORA71C, MIR4683, CYP11B2, RTEL1-TNFRSF6B, RGS14, C2CD2L, HSPB2-C11orf52, KAZALD1, TNS3, FZD8, ARRDC1, ARRDC1-AS1, EHMT1, HSPB2, MMP14,
CATSPERH, TNRC18, VPS51, EXPH5, WNK4, MIR3927, MIR6732, C3, SLC52A3, UAP1, RC3H1-IT1, MIR3128, SRXN1, SNORA71A, ZNF696, ESYT1, ZC3H10, DIXDC1, TP53TG5, USP6NL, CTSW, LLGL2, CREB3L4, DND1, MIR6812,
SSH3, SLC39A1, RNA5SP351, CST6, NUPR2, RPL41, MIR6797, DYNLRB1, CARD9, MIR3161, SNORA71B, DBNDD2, SPATA20, PPP6C, SCN11A, SPMIP11, ARAP1, SNHG11, SNAPC1, STARD10, GRB2, SMTNL1, UBXN8, FXYD4, ZFPL1,
CDCA5, DENND4B, MIR3678, FOSL1, RNU6-1330P, RAMP2-AS1, GUCY1A2, VIPR1, CBR3-AS1, HAPSTR1, ABHD14B, ACY1, SNORA71E, FTSJ3, H2AX, ZC3H12A, EVX1-AS, LITATS1, HINFP, PBOV1, MIR5581, PXMP4, TRIM7, PHKG1, RND1,
AMN1, FAM43A, SNORA60, IER2, STX10, GLI4, MYL12A, EFEMP2, SLC43A1, RAMP2, DMRTC2, RNU6-938P, LYPD4, IVD, PRSS53, HIGD1B, ZBTB42, PSMC5, TM7SF2, OR2F1, HUNK, GMPS, GREB1, MIR4685, GSR,
RIMBP3C, RNU6-927P, LINC00529, RNASEH1, RNU6-223P, RNASEH1-DT, MIR1275, MIR3655, MIR200CHG, NDUFA2, GLA, PLXND1, CD79A, HNRNPH2, MIR200C, RN7SL382P, RAD51B, TRAF4, RN7SL230P, CIB2, EVX1, IDH3A, IK, MIR141, MIR6785,
DES, ACTR1B, UBE2L3, C2orf92, PGCKA1, ZNF836, OTOR, ZNF487, ZNF770, BAHD1, RNU4-8P, JTB, FBXO5, COLEC11, MIR4470, CCDC63, TMBIM1, MIR1287, MIR4473, ASPH, RNA5SP301, RNU6-183P, AKT1, EGFLAM-AS2, PTPN3,
ZFYVE26, MAP1LC3A, RN7SL607P, ABHD14A-ACY1, SYT12, RNU6-486P, SCARNA12, RNU6-628P, MINDY2, ZNHIT2, RN7SL853P, VKORC1, ZMYND19, ATN1, WTIP, PCBP4, PA2G4, RN7SKP221, RN7SL225P, FABP5, CD81-AS1, TRPM5, GSTO2, DSCC1, MIR4482,
ARHGEF1, HMBS, MIR1204, RN7SL308P, ACSBG2, MIR6755, C6orf132, TTC9, KIF13B, LITAF, LINC01749, MYCBPAP, CATSPER1, ANKRD13D, CD81, PHB2, PABPC1L, ABHD14A, EMG1, PVT1, FBXL15, COA3, SIPA1L3, TMCO6, CNTD1,
MIR4663, MFSD2A, ALPL, WDR87, RNU6-937P, MYL6B, MRPL49, MHENCR, PPARD, SIGLEC11, FAU, GMEB2, BHLHE23, PLAC8, CFL1, TP53I11, PIGZ, MAPK13, HARS2, CCN4, RNU4-26P, FRAT1, MEAF6, HARS1, ARMCX4,
RN7SL503P, PSD, RNU6-531P, SLC34A1, RAB13, LLPH, LLPH-DT, POFUT4, RNU1-84P, EZH1, CACNA1G, MIR4753, RN7SL173P, RHOD, OR6B1, ZNF490, MIR6810, CACNA1G-AS1, SH2D3A, RNU6-1130P, RN7SL396P, GJD4, CCDC179, SCRT2, C11orf68,
DRAP1, TRIM41, ACTR6, CSH2, CD14, MIR4638, TMEM267, RB1CC1, MUS81, UBA2, GOLGA6B, CSNK1G1, DOP1B, ATG16L2, BCKDK, HPS1, MYL6, MIR6801, RPS27, CYP11B1, MIR6513, TOMM20, RN7SL752P, ENO2, ZHX1-C8orf76,
SRRM2, USP30-AS1, LINC01269, WFIKKN2, SRRM2-AS1, SNORA14B, DPH7, TLCD1, SMS, MIR6751, MRPS25, ZMAT2, ZHX1, KLC2, SPEG, KANSL2, VAV1, RNF14, ZFP41, RNA5SP276, SNAPC4, SCARB1, RBP4, TCF15, NEK8,
GATAD2B, KRT76, LINC01968, GPSM1, EGFLAM-AS3, GUCA1A, OR2V2, MMP9, SFXN3, PDZD7, KCTD5, DEPDC4, SCYL2, RALGAPB, RN7SL154P, UBE2L6, PCIF1, RNA5SP320, NAALADL1, MYO9A, RASAL1, FDXACB1, SNORD4B, CHCHD1, SNORD42A,
KRT77, ZNF473, KNSTRN, CACNB3, SYVN1, VRK3, CUEDC2, SACK1A-AS1, MIR8084, SNORD4A, TMEM44, MXD3, ZNF469, RNA5SP372, GH2, ARHGDIG, NCEH1, ZNF793, GSDMC, TRA2B, OR2F2, BCLAF1, TBC1D12, ZNF793-AS1, NAT1,
MIR1825, CFAP68, RNU6-600P, OR10V1, SART1, ABCG4, GPR62, VPS11, DEPTOR, HSPA5, SNORD42B, KAT8, STX4, ZSWIM8, KRT18, GRAMD2A, MYOM1, TIMM8A, LRP10, DTX1, C1S, SENP8, RNU6-658P, RPL23A, PNKD,
AAMP, BRPF3, MIR146B, FRAT2, POLR1B, PAIP1, KRT8, SUMF2, RAB34, BAG1, TNFRSF6B, CHMP5, RNY3P12, POLD4, KCNQ1, PCDH1, ANO6, CATIP, EGFLAM-AS1, PELI3, ANAPC16, MRPL11, CATIP-AS2, GPR119, RN7SKP95,
RAB1B, LINC01447, ASCC1, AGAP5, ERVK13-1, DNAH9, BBOX1-AS1, PDE6C, RNU4-4P, PCDH12, SNORA15, ERBB3, GRK2, RGS11, SLC35G5, VTRNA1-1, NACC1, PMPCA, MIR3140, ENTR1, ITPRIP, RALGAPA2, GAL3ST3, ING1, TRMT1,
TMEM94, RNU4ATAC15P, RNU6-547P, ALG9, E2F1, CTNND1, RN7SKP192, CARS2, CCNC, PRELID1, RAB24, LINC01168, MISO1, LINC01166, SF3B2, PFN3, HBQ1, BTBD18, CEP170B, SSBP2, SNORA2B, LINC02259, SYCE1, SLC12A5, SLC29A2,
RN7SKP239, PROCA1, RNU6-885P, SLC12A5-AS1, LUZP6, CHST14, MRPS23

Transcription factor: ELF5 (E74 like ETS transcription factor 5)
